positive regulation of type III interferon production
Rattus norvegicus, Gene Ontology annotations

Any process that activates or increases the frequency, rate, or extent of type III interferon production. Interferon lambda is the only member of the type III interferon found so far.

Identifier: GO:0034346
Synonyms: positive regulation of type III IFN production; up regulation of type III interferon production; up-regulation of type III interferon production; upregulation of type III interferon production
Parent terms: is a positive regulation of cytokine production; is a regulation of type III interferon production
Regulates: positively regulates type III interferon production
Aspect: biological process
Evidence codes: ISO sequence orthology

Genes annotated directly (1):
- Tlr3 (toll-like receptor 3): acts upstream of or within, ISO
